# Juvenile Absence Epilepsy

Organism: Homo sapiens
Source: Harmonizome dataset DisGeNET Gene-Disease Associations
Set type: disease
Association: gene-disease associations curated from genetic association studies
Measurement: genetic association by data aggregation from genome-wide association and other genetic association studies

An adolescence-adult electroclinical syndrome statring between the age of ten to 17 years characterized by the occurrence of typical absence seizures. (Human Disease Ontology, DOID_0060172)

Genes (13):
ACTC1 CACNA1A CACNA1H CACNA2D2 CHRNA4 EFHC1 GABRB3 GJA8 GRIK1 INHA JRK KCNK9 TCOF1

Link: https://www.disgenet.org/browser/0/1/0/C4317339
